Organism: Rattus norvegicus
Source: NCI-Nature Pathway Interaction Database, Enrichment Map gene sets
Note: members projected from human orthologs

Genes (8):
Gnai2, Gnao1, Rhoa, Gnai3, Gnaz, Gnai1, S1pr5, Gna12

Pathway: S1P5 pathway
